Organism: Caenorhabditis elegans
Source: WormBase development annotations

Genes expressed at this stage: WBPaper00040986 (19):
- hmg-11 (HMG)
- nhr-2 (Nuclear hormone receptor family member nhr-2)
- tbx-8 (T-box transcription factor tbx-8)
- aptf-4 (Transcription factor aptf-4)
- sdz-38 (C2H2-type domain-containing protein)
- med-2 (GATA-type domain-containing protein)
- pal-1 (Homeobox protein pal-1)
- hlh-26 (Helix-loop-helix protein 26)
- end-3 (GATA-type domain-containing protein)
- lsy-27 (Zinc finger protein lsy-27)
- sdz-28 (BTB domain-containing protein)
- B0310.2 (C2H2-type domain-containing protein;Putative zinc finger protein B0310.2)
- F38C2.7 (C3H1-type domain-containing protein)
- egl-27 (Egg-laying defective protein 27;GATA-type domain-containing protein)
- hnd-1 (Hand transcription factor 1)
- tbx-11 (Putative T-box protein 11)
- tbx-38 (T-box protein 38)
- ref-1 (Regulator of fusion ref-1)
- pes-1 (Forkhead box protein pes-1)

Life stage: 110 min post first-cleavage Ce
The time period encompassing the 110th minute post first cleavage at 20 Centigrade with respect to Sulston's lineage tree.
Identifier: WBls:0000221
Parent terms: is a occurrent; is a C. elegans life stage occurring during gastrulation; part of gastrulating embryo Ce
